# Activation of Ca-permeable Kainate Receptor

Organism: Homo sapiens
Source: miEAA, miRPathDB Reactome mature

microRNAs (1):
hsa-miR-586
